Organism: Homo sapiens
Source: Human Reference Atlas ASCT+B tables
Organ: allen brain
References: Bakken, Trygve E et al. 2021. “Comparative Cellular Analysis of Motor Cortex in Human, Marmoset and Mouse.” Nature 598 (7879): 111–19. https://doi.org/10.1038/s41586-021-03465-8.; https://doi.org/10.1038/s41586-021-03465-8

Gene markers (3):
- LOC105369818 (uncharacterized LOC105369818)
- LOC105370019 (uncharacterized LOC105370019)
- CD36 (CD36 molecule (CD36 blood group))

Cell type: Exc L5 FEZF2 RNF144A-AS1, allen brain
Located in: Primary motor cortex
